Disease: dextro-looped transposition of the great arteries
Species: Mus musculus
Database: Alliance of Genome Resources disease annotations
Description: A congenital heart disease characterized by complete inversion of the great vessels where the aorta incorrectly arises from the right ventricle and the pulmonary artery incorrectly arises from the left ventricle.
Identifier: DOID:0060770
Synonyms: congenitally uncorrected transposition of the great arteries; congenitally uncorrected transposition of the great vessels; dextro-looped transposition of the great arteries 1; D-TGA; DTGA1; great arteries transposition
Parent terms: is a congenital heart disease
Child terms with annotated genes: multiple types of congenital heart defects 6 (1); double outlet right ventricle (3)
Evidence codes: IEA electronic annotation; TAS traceable author statement

Associated genes (6):
- Slc19a1 (solute carrier family 19 (folate transporter), member 1): implicated via orthology, IEA based on SLC19A1 (Hsa)
- Dvl2 (dishevelled segment polarity protein 2): implicated, TAS (Dvl2<tm1Awb>) PMID:14976138
- Mthfr (methylenetetrahydrofolate reductase): implicated via orthology, IEA based on MTHFR (Hsa)
- Cfc1 (cryptic, EGF-CFC family member 1): implicated, TAS (Cfc1<tm1Cbm>) PMID:10574770
- Hspg2 (perlecan (heparan sulfate proteoglycan 2)): implicated, TAS (Hspg2<tm1Ref>) PMID:12142349; TAS (Hspg2<tm1Ref>) PMID:12818570
- Med13l (mediator complex subunit 13-like): implicated via orthology, IEA based on MED13L (Hsa)

Further genes annotated to more specific terms (3):
- Ece1 (endothelin converting enzyme 1)
- Gdf1 (growth differentiation factor 1)
- Isl1 (ISL1 transcription factor, LIM/homeodomain)
